Organism: Xenopus tropicalis
Source: Alliance of Genome Resources disease annotations
Evidence codes: IEA electronic annotation

Associated genes (38):
- esr2 (estrogen receptor 2): marker via orthology, IEA based on Esr2 (Rno)
- ngf (nerve growth factor): implicated via orthology, IEA based on Ngf (Rno)
- epx (eosinophil peroxidase): marker via orthology, IEA based on Mpo (Rno)
- tph2 (tryptophan hydroxylase 2): marker via orthology, IEA based on Tph2 (Rno)
- ngfr (nerve growth factor receptor): marker via orthology, IEA based on Ngfr (Rno)
- LOC100496716 (interleukin-18): marker via orthology, IEA based on Il18 (Rno)
- cat.2 (catalase, gene 2): marker via orthology, IEA based on Cat (Rno)
- sod2 (superoxide dismutase 2): marker via orthology, IEA based on Sod2 (Rno)
- LOC100498375 (mucin-2): marker via orthology, IEA based on MUC2 (Hsa)
- bdnf (brain-derived neurotrophic factor): implicated via orthology, IEA based on Bdnf (Rno)
- adcyap1 (adenylate cyclase activating polypeptide 1 (pituitary)): marker via orthology, IEA based on Adcyap1 (Rno)
- sod1 (superoxide dismutase 1): marker via orthology, IEA based on Sod1 (Rno)
- il1b (interleukin 1 beta): marker via orthology, IEA based on Il1b (Rno)
- LOC100485405 (mucin-2): marker via orthology, IEA based on MUC2 (Hsa)
- cat (catalase, gene 1): marker via orthology, IEA based on Cat (Rno)
- mif (macrophage migration inhibitory factor): marker via orthology, IEA based on Mif (Rno)
- csf3 (colony stimulating factor 3): marker via orthology, IEA based on Csf3 (Rno)
- LOC100485197 (mucin-2): marker via orthology, IEA based on MUC2 (Hsa)
- lta (lymphotoxin alpha): marker via orthology, IEA based on Lta (Rno)
- adcyap1r1 (adenylate cyclase activating polypeptide 1 (pituitary) receptor type I): marker via orthology, IEA based on Adcyap1r1 (Rno)
- muc5ac (mucin 5AC, oligomeric mucus/gel-forming): marker via orthology, IEA based on MUC5AC (Hsa)
- LOC100485356 (mucin-2): marker via orthology, IEA based on MUC2 (Hsa)
- il18 (interleukin 18 gene 1): marker via orthology, IEA based on Il18 (Rno)
- muc2 (mucin 2, oligomeric mucus/gel-forming): marker via orthology, IEA based on MUC2 (Hsa)
- kdr (kinase insert domain receptor): implicated via orthology, IEA based on Kdr (Rno)
- ptger4 (prostaglandin E receptor 4): implicated via orthology, IEA based on Ptger4 (Rno)
- mpo (myeloperoxidase): marker via orthology, IEA based on Mpo (Rno)
- LOC100492329 (mucin-2): marker via orthology, IEA based on MUC2 (Hsa)
- LOC100497756 (mucin-2): marker via orthology, IEA based on MUC2 (Hsa)
- LOC100494747 (mucin-2): marker via orthology, IEA based on MUC2 (Hsa)
- tnf (tumor necrosis factor): marker via orthology, IEA based on Tnf (Rno)
- cat.3 (catalase, gene 3): marker via orthology, IEA based on Cat (Rno)
- LOC108647333 (mucin-2-like): marker via orthology, IEA based on MUC5AC (Hsa)
- LOC105946938 (interleukin-1 beta-like): marker via orthology, IEA based on Il1b (Rno)
- LOC100490280 (mucin-2): marker via orthology, IEA based on MUC2 (Hsa)
- ptgs2 (prostaglandin-endoperoxide synthase 2): implicated via orthology, IEA based on Ptgs2 (Rno)
- tacr1 (tachykinin receptor 1): implicated via orthology, IEA based on Tacr1 (Rno)
- LOC100498223 (mucin-2): marker via orthology, IEA based on MUC2 (Hsa)

Further genes annotated to more specific terms (25):
- adrb2 (adrenoceptor beta 2)
- aif1l (allograft inflammatory factor 1-like)
- apcs.2 (amyloid P component, serum, gene 2)
- apcs.3 (amyloid P component, serum gene 1)
- ccnd1 (cyclin D1)
- cdk2 (cyclin-dependent kinase 2)
- cdk6 (cyclin-dependent kinase 6)
- crp.1 (C-reactive protein, pentraxin-related, gene 1)
- crp.2 (C-reactive protein, pentraxin-related, gene 2)
- cxcl10 (C-X-C motif chemokine ligand 10)
- cxcl2 (C-X-C motif chemokine ligand 2)
- cxcl9 (C-X-C motif chemokine ligand 9)
- erbb2 (erb-b2 receptor tyrosine kinase 2)
- erbb4 (erb-b2 receptor tyrosine kinase 4)
- gsr (glutathione reductase)
- hif1a (hypoxia inducible factor 1 subunit alpha)
- mapk14 (mitogen-activated protein kinase 14)
- mki67 (marker of proliferation Ki-67)
- mtor (mechanistic target of rapamycin kinase)
- nos2 (nitric oxide synthase 2)
- nrg1 (neuregulin 1)
- ptgds (prostaglandin D2 synthase)
- vcam1 (vascular cell adhesion molecule 1)
- vegfa (vascular endothelial growth factor A)
- vegfb (vascular endothelial growth factor B)

Disease: cystitis
A bladder disease that is characterized by inflammation of the bladder.
Identifier: DOID:1679
Synonyms: Cystitides
Parent terms: is a bladder disease
Child terms with annotated genes: hemorrhagic cystitis (1); acute cystitis (1); interstitial cystitis (24)
